Organism: Aspergillus nidulans FGSC A4
Source: Gene Ontology annotations
Aspect: molecular function
Evidence codes: IEA electronic annotation; ISS sequence or structural similarity

Genes annotated directly (2):
- cnxG: enables, IEA | contributes to, ISS
- cnxH: enables, IEA | contributes to, ISS

GO term: molybdopterin synthase activity
Catalysis of the conversion of precursor Z to molybdopterin, the final step in molybdopterin biosynthesis.
Identifier: GO:0030366
Parent terms: is a sulfurtransferase activity
